# [3H]8-OH-DPAT

Organism: Homo sapiens
Source: DGIdb

Targets (11):
- EHMT2 (euchromatic histone lysine methyltransferase 2): DTC
- HTR1A (5-hydroxytryptamine receptor 1A): agonist; GuideToPharmacology
- HTR1B (5-hydroxytryptamine receptor 1B): agonist; GuideToPharmacology
- HTR1D (5-hydroxytryptamine receptor 1D): agonist; GuideToPharmacology
- HTR1E (5-hydroxytryptamine receptor 1E): agonist; GuideToPharmacology
- HTR1F (5-hydroxytryptamine receptor 1F): agonist; GuideToPharmacology
- HTR2A (5-hydroxytryptamine receptor 2A): agonist; GuideToPharmacology
- HTR2B (5-hydroxytryptamine receptor 2B): agonist; GuideToPharmacology
- HTR2C (5-hydroxytryptamine receptor 2C): agonist; GuideToPharmacology
- HTR5A (5-hydroxytryptamine receptor 5A): agonist; GuideToPharmacology
- HTR7 (5-hydroxytryptamine receptor 7): agonist; GuideToPharmacology
